Organism: Mus musculus
Source: Mouse Genome Informatics, Mammalian Phenotype annotations of single-gene genotypes

Genes whose perturbation gives this phenotype (9):
- Fgf23 (fibroblast growth factor 23): Fgf23<tm1Sliu>/Fgf23<tm1Sliu> PMID:16449303
- Txndc2 (thioredoxin domain containing 2 (spermatozoa)): Txndc2<tm1Lex>/Txndc2<tm1Lex>
- Pth1r (parathyroid hormone 1 receptor): Pth1r<tm1Abas>/Pth1r<tm1Abas> PMID:16840548
- Enpp1 (ectonucleotide pyrophosphatase/phosphodiesterase 1): Enpp1<asj-2J>/Enpp1<asj-2J> PMID:25479107
- Lcmt1 (leucine carboxyl methyltransferase 1): Lcmt1<em1(IMPC)Rbrc>/Lcmt1<+>
- Gprc6a (G protein-coupled receptor, family C, group 6, member A): Gprc6a<tm1Ldq>/Gprc6a<tm1Ldq> PMID:19050760
- Tnr (tenascin R): Tnr<em1(IMPC)Rbrc>/Tnr<em1(IMPC)Rbrc>
- Stx7 (syntaxin 7): Stx7<em1(IMPC)Rbrc>/Stx7<em1(IMPC)Rbrc>
- Trf (transferrin): Trf<em1(IMPC)Rbrc>/Trf<+>

Further genes annotated to more specific terms (275):
Cdkl2, Lrrc3, Klk5, Drg2, Mpig6b, Spatc1, Rnf214, Itch, Kl, Slc39a8, Gna11, Dema1, Hspb8, BPL014, Jak1, Pls3, Znhit1, Rpl38, 2700054A10Rik, Slc4a1, Naa35, Smim8, Stim1, Wwp1, Wwox,
Csnk1g2, Enpp4, Raver2, Dmp1, Cln8, BPL012, Iqce, Rnf166, Ccnd2, Rsad2, Nsrp1, Fam168a, Pcmt1, Fam20c, Srpx2, Mr1, Fbxo10, Prkab1, BPL013, Cfb, Sfrp1, Diaph2, Arhgap26, Ngfr, Fads1,
Bag2, Stard9, Gigyf2, BPL007, Myo6, Pedm105, Galnt3, Smarca2, Mtif3, Prkdc, Abcb4, Calcoco1, Kics2, Pde6a, Pcdh9, Lypd6b, Slc47a1, Arrb2, Sptbn2, Septin3, Fcrl2, Trpv5, Ptpdc1, Sema3e, Gpr22,
Hlcs, Ndrg1, Alb, Ms4a4d, Chchd10, Rrm2b, Mtss2, Txnip, Plekhg2, Gy, Vangl2, Irf3, Frey1, Ppox, Col4a5, Selenbp1, Gopc, Gulo, Hgsnat, Ube2i, Cc2d1b, Padi1, Mcf2l, Zbtb44, Emd,
Actl6a, Mapkbp1, Tm9sf3, Nup62cl, Ecpas, Tnfrsf11b, Atp6v1h, Timm17b, Slc20a2, BPL002, Smoc2, Casr, Men1, Krt32, Rfc5, Il2ra, Lamp1, BPL004, Fsd2, Odf1, Tmem174, Samd9l, Arhgap23, Skor1, Lepr,
Csf1, Prss2, Pou2af3, Lmna, Ipo7, Igk, Tbc1d2, Lurap1, Ndufs1, Rap1gap2, Tmem72, Pdzd8, Tanc2, Tfap2b, Lpp, BPL009, Daam2, P3h3, Abca2, Ncapd3, Nmrk2, Ier5l, Gnas, Dtnbp1, Nisch,
Aftph, Tbl1xr1, Rrm2, Slc34a1, Rpap3, Npr3, Ftsj1, Trap1, Mysm1, Phex, Trpm6, Dnajb14, Svep1, Cyp27a1, Hecw1, Syt7, hydro, Cox19, Cyp27b1, Lrrk1, BPL003, Sun1, Vegfb, Ociad1, Kcnk1,
Aoc1, Dytn, Adam29, Dbn1, Trmt10b, Ptms, Comt, Ddx39a, Surf4, Nptn, Srek1, Umod, Jup, BPL008, Slc34a2, Tlk1, Slc9b2, Mme, Pus1, Elmod1, Gstm6, Leprotl1, Aspn, Nos3, Apmap,
Cyp2r1, Exph5, Gng12, Cyp17a1, Ttc39a, Traf6, Klf16, Ly6g6d, Atp5mk, Cast, Capn10, Vdr, Igsf9, Insyn2b, BPL010, Phospho1, Fgb, Sec31b, Zbtb43, Micos13, Cyp2ab1, BPL005, Mtarc1, Xrcc5, Heph,
SAP004, Adipor1, Camsap1, Ascc3, Rnf168, Olig1, Pm20d1, Pitx3, Candy5, B2m, Bscl2, Hddc2, Cisd2, Colec10, Nherf1, Nae1, Fads3, Scube3, BPL006, Bmpr1b, Rasa1, Gpd1, Chd3, Adcy1, Ilk,
Ncs1, Pik3c2a, Eepd1, Cul3, Slc6a6, Unc13c, mpc131H, Dynlrb2, Sec61a2, Dct, Cpt2, Minar2, Slc38a11, Pgs1, Ankib1, Gena341, Dpp9, 1700008P02Rik, Gcm2, Ofcc1, BPL011, Fbxw15, Slc5a2, Irx6, Zfp593

Phenotype: abnormal circulating phosphate level
any anomaly in the blood concentrations of the salt or ester of phosphoric acid
Identifier: MP:0001565
Parent terms: is a abnormal circulating mineral level; is a abnormal phosphate level
Child terms with annotated genes: decreased circulating phosphate level (112); increased circulating phosphate level (171)
